Gene set: NDUFS1
Species: Homo sapiens
Database: Harmonizome dataset Pathway Commons Protein-Protein Interactions
Description: NADH dehydrogenase (ubiquinone) Fe-S protein 1, 75kDa (NADH-coenzyme Q reductase). The protein encoded by this gene belongs to the complex I 75 kDa subunit family. Mammalian complex I is composed of 45 different subunits. It locates at the mitochondrial inner membrane. This protein has NADH dehydrogenase activity and oxidoreductase activity. It transfers electrons from NADH to the respiratory chain. The immediate electron acceptor for the enzyme is believed to be ubiquinone. This protein is the largest subunit of complex I and it is a component of the iron-sulfur (IP) fragment of the enzyme. It may form part of the active site crevice where NADH is oxidized. Mutations in this gene are associated with complex I deficiency. Several transcript variants encoding different isoforms have been found for this gene. [provided by RefSeq, Jan 2011] (NCBI Entrez Gene Database, 4719)
Link: http://www.ncbi.nlm.nih.gov/gene/4719
Set type: interacting protein
Association: protein-protein associations from low-throughput or high-throughput protein-protein interaction data
Measurement: association by data aggregation

Genes (1375):
PCM1, SNRPF, SRSF1, PRDX2, MRPS23, GTF3C1, PTGES3, RNPEP, CSNK2B, PSMA3, RSL1D1, EEF1G, MRPS34, MRPL19, MTA2, TUBG1, NCAPG, FLOT1, ACSM3, SSBP1, HSP90AA1, FDFT1, IKBKB, PGAP1, CYCS,
QKI, CCT8, MRPS22, MYO1F, RALY, NUP133, ACTL6A, UBR4, IMMT, MRPL58, DHX33, KIF11, CANX, ALDH1L2, ETFA, COLGALT1, SMCHD1, EPRS1, FBN2, COPB1, DIMT1, MYO6, HNRNPK, COPA, MRPL24,
EEF1A1, AHCTF1, ARR3, PNP, GTF3C2, RPL5, CLPX, PPA1, ANXA1, STOM, RPS13, PPM1A, ITGA5, UBE3C, PPID, TOP2A, NSUN2, MTREX, RPUSD3, PRMT1, NPM1, GADD45GIP1, MCCC2, G3BP1, DRG1,
NDUFA13, NSF, PSMC2, PCBP2, HNRNPC, KCTD3, GFPT1, BABAM2, KRT1, PMVK, SCFD2, TWNK, INTS3, THRAP3, ATP2A1, UBE2NL, GNAS, KRT18, DDB1, SURF4, NDUFA8, ALPI, CDC37, MPRIP, TMOD3,
LYPLA1, ATG7, DDX20, HNRNPH3, SLC16A3, APLP1, FUBP3, CIRBP, NAT10, CAPZA1, CLGN, CLIC1, SF3A1, ATP5F1A, TUBA1C, SEPTIN7, ARRB1, H1-4, FASTKD2, VASP, MRPS10, FSCN1, HUWE1, PDCD6IP, DNM1L,
CNKSR2, CTSD, TUBB8, GNAO1, TMPO, KTN1, MRPL47, LRRC59, PFDN2, HNRNPDL, MTIF2, TYMS, ARRB2, HDHD5, MRPL17, ALDH2, HNRNPA0, PSMB2, TMEM126B, KIF5B, SFPQ, SRP14, ACTR3, CLTC, ILF3,
SUMO2, RPS6KA1, AKAP8L, GLDC, MEMO1, SLC25A13, RAC2, TMLHE, MRPL54, USP15, ENOX2, GP1BB, DLD, MCM7, HSPH1, MRPS11, TUBA4A, HBG1, STX1A, FBXW8, RAB35, ALDH18A1, BUB3, PLOD3, CTNNB1,
OLA1, PSMC3, HIP1R, RPS18, MRPS31, PAICS, TUBB3, MYO1E, HMGB1, TARS2, INTS5, SND1, CPT1A, PRKACB, RANBP2, CSTF3, H2AC13, RPL11, ANP32B, HBA2, RPS6KA2, CLTA, DHCR24, KHSRP, RAB10,
DHCR7, MRPL44, NDUFS4, S100A8, BOLA2, ECH1, SNRNP70, RBM10, PPP1CA, SPTLC1, GNAI2, PDCD10, EIF3I, SFMBT1, NIPSNAP1, PLEC, ARF4, ALB, DDX3X, PSMA4, FBXO6, PTBP1, MRPS18B, SLC25A1, CARD9,
ACAD9, XRCC4, TNIP3, MIF, PHB2, SLC25A4, CHMP2A, VIM, CPNE8, NDUFS2, ARL1, RPLP0, RPL13, ANKHD1, EIF3E, COPG1, VARS1, STRAP, RAB13, PABPC1, NOP10, RPL17, NDUFB10, CNOT11, SP1,
POLR2A, EIF3K, MRPS5, SEC23B, GTPBP10, MRPS16, UTP18, LIMA1, SERPINB8, COPB2, RPL35, SCYL2, EIF4G2, HNRNPU, ASS1, MRPS24, CNOT3, SNRPA1, MYLK2, MRPS18A, SLC6A1, ILF2, RPS27L, NOC2L, IPO9,
TAGLN2, YME1L1, LBR, UBA1, NDUFB9, MDM2, PARS2, LMAN2, ABCD1, HNRNPA2B1, TRIM28, ME2, SLIRP, PFN1, UQCRH, IARS1, DGKG, ENO1, RNGTT, CAPZB, CFL1, MACROH2A1, TCERG1, CAPN2, SAG,
PSMD6, H1-5, AFDN, MRPL39, MYO9A, ARHGAP4, PSMA6, RBMX, LYPLA2, AIF1, SFXN3, COX5B, ATP5F1B, SYT2, ERAL1, RPL27, PUSL1, S100A9, MRPS17, CSN2, MCM5, HSP90AB2P, IGF2BP1, PHGDH, DNM1,
DNAJB6, GSTP1, HSPA7, VDAC3, RHOT1, ACLY, EIF3F, MRM1, MCM6, DHX15, HAT1, METTL17, ACOT9, CBX3, RAB5B, HNRNPH1, PRR4, ANKRD17, EFTUD2, PDHB, CDK1, GTF3C3, IPO7, HBE1, CCDC9,
PI4KA, RPL26, RARS2, EEF1D, SRSF6, KIF5C, ALDOA, PYCR2, CYRIB, ACTC1, CBL, SLC25A24, NDUFS3, HARS1, INTS6, HSPE1, TNPO2, RPS2, PIN1, MRPS25, ERLIN1, RAP1B, WDR77, ITGB2, IKBIP,
ARAP1, PSME4, SEC61B, RAF1, RPS6KA3, ZNF121, MRPL15, CCT5, PSMC4, FASTKD1, BZW2, MRRF, ADK, ESD, TUBB4A, KPNA4, OXA1L, ARF1, SPTA1, FANCD2, MRPL11, AIMP2, SLC25A12, RCC1L, SARS1,
ALYREF, NDUFS7, ACTG2, AP2M1, PTCH2, SDHB, DNMT1, PARP1, ARCN1, LPCAT1, MRPL22, PSMD12, PRDX3, SNRPD2, RPA1, PLA1A, HNF4A, KRT8, ABCB7, TRMT10C, GRSF1, RB1, RPS21, SHMT2, NDUFB5,
COQ8A, CTPS2, NTM, IGHG1, ABCE1, CHI3L1, ZWILCH, GALK1, VAMP8, ECI1, CYC1, ATP2B4, POLR2E, ETF1, KIDINS220, KRT10, SART3, ZNF281, PDCD6, DBN1, NCSTN, S100A7, MAP3K1, RPL6, CYRIA,
SRI, MRPS27, SRP9, SEC31A, LRPPRC, CACYBP, SEC63, ATAD3A, EPS15, NDUFS5, GART, NGRN, FLNB, YWHAE, HNRNPD, DNAJA3, CUL4A, PDHA1, AKAP8, HSP90AB1, TTC9C, GLRX3, ACTB, TRAP1, UCK2,
THOC2, PRDX6, CCT4, HEATR3, DNAJC9, DBT, CORO1C, NACA, CYFIP1, ACTBL2, H2AX, POLR1E, NTPCR, PSMD14, GRK3, EDC4, MRPL48, HSFY2, KLC1, PABPC4, ATP1A4, SNRPD1, GNB2, RPS25, YARS2,
TBC1D15, MMS19, HSP90AA2P, RBFA, DARS1, PMPCA, DDX41, RFC3, L3MBTL3, EBNA1BP2, RNH1, MYO9B, RPS3, ATP5MF, IGF2R, POLR1A, PFKP, TNXB, RPL13A, SMC4, PLK1, CALM1, MYC, RGS3, SYK,
RPS15A, NDUFA6, TRMT1L, EIF4A2, U2AF2, TOP1, RUVBL2, CSDE1, NUP188, MCU, UBB, OPA1, PPP2CA, PSMD1, MCAT, NME4, TEFM, CEBPZ, EIF6, PLS3, FERMT3, IPO4, XPOT, EEF1E1, DDX42,
TRIM23, SDCBP, PKM, CA4, NUDC, SLC25A6, PIK3C2A, ATP5PO, CTNNA1, SYNCRIP, FKBP8, PUS1, MRPL10, PUM1, RPS8, TIMM50, ITGB1, TCOF1, APEH, MSN, MRPL2, CYFIP2, MRPS7, SNX3, FBL,
RPL19, TRUB2, IKBKG, PRKACA, GPM6A, FLNA, HP1BP3, XPO4, ZNF300, NDUFB7, DAZAP1, RPS10, THY1, SCCPDH, LDHB, ATP1A3, HMGB2, ACACA, CLASP1, MRPS14, MRPS35, MYH10, KPNA2, DAP3, ACTA1,
HSPA1B, XRCC5, MSH2, BCR, EIF4ENIF1, TMEM33, LMNA, GNAI3, ATP2B2, ITSN2, TPP1, H2BC11, MYO5C, SHOC2, PABPC3, NDUFV2, COX5A, MAP4, FAR1, SLC25A18, PSMB3, GPD2, TNPO1, KARS1, HK1,
ARHGEF7, RPS7, STIP1, STX1B, GPAM, FARS2, PES1, EPS15L1, POLR1G, RPL28, PRNP, ATP2B3, PTCD3, SRM, MDN1, RAN, SLC25A10, CKAP4, TTLL12, PLOD1, MRPL50, MRTO4, VTA1, DGKZ, CAMK2D,
SEC24C, POLRMT, TNFAIP3, DDOST, ATP5F1C, QARS, MRPL32, COX4I1, STON2, SMARCC1, ZBED4, HDAC1, DDX21, IST1, ASNS, PSMD11, NDUFB8, RBBP4, MTG1, SMARCA1, MRPS26, ARPC4, PPP1CB, APOE, CAPRIN1,
RPS27, HNRNPAB, YWHAH, DGKH, NAA38, TTN, DIAPH1, PELO, SMC2, RPL21, ACTN2, MCM3, PSMB4, PCLO, MCM2, GRPEL1, AGPAT5, MAX, PRPF6, RPS14, RFC5, TRAPPC3, SDHA, MRPL51, FARSB,
C1QBP, LANCL1, NOTCH3, UBE2N, MYH9, UBA52, MTPAP, DYNC1LI2, CSNK1A1L, RPL23, HSPB1, EMD, ALDOC, NIBAN1, KRT14, PDIA6, DHRS2, UBC, HSPA9, ACAT1, KIF5A, NCKAP1L, SEPTIN11, HNRNPF, PSMD9,
GTPBP2, CNOT1, ALDH9A1, PTCD1, H4C6, PLIN3, AIMP1, RABEP1, PPP2R1A, EIF4G1, TBK1, EEF1A2, YTHDF2, MRPS2, ACTG1, MRPL55, RAC1, PIK3R2, SCYL1, DYNC1I2, RFC2, CCT6A, VCL, PSME3, INPPL1,
IDH3G, VCAM1, TUBAL3, STXBP2, MRM3, PSMA7, MRPL16, STK38L, WASHC5, PSMD2, HMGA1, PLS1, GOLGA7, CTTN, PRDX4, STXBP1, PSMB5, EEF1B2, ADGRF5, MAPKAP1, HNRNPM, PYCR1, DDX18, RAP2B, MAPK1,
TRRAP, STXBP5, LSM3, UBR2, TXN, MOV10, PTGES2, RAB5C, TFB1M, ZNF148, DNM2, SLC25A5, ECE2, NDUFV3, SRPRA, ARL2, HBZ, RPL38, MRPL18, IGF2BP2, EPB41L3, EIF3C, SCAP, UQCRFS1, MDH2,
HADHB, PSMB1, AASS, MRPS9, HEATR1, DNAH3, C1QTNF9, P4HA1, RPS6, CAT, GSTK1, SMARCB1, NOP56, EXOC5, ISCA1, THNSL1, TTC27, RBM14, UBA7, PSMD7, RPL24, M6PR, PSMC1, MRPS30, FBXW7,
VAPA, GLUD1, DPM1, PPP6C, TUBA3C, PSMA1, EPN1, PCMT1, TARDBP, VARS2, ALAD, YWHAG, UBL5, MRPS15, AP2B1, CCT7, HIP1, TUBB6, CHD4, RAVER1, ACTR2, HELLS, ATP1A2, GTF2I, H1-2,
ATP5PB, PRMT5, DNM3, CASP3, RPS19, MARS1, SNRPD3, CD2AP, CALD1, DOCK8, OGDH, ACTN4, AGK, GNB1L, HNRNPL, APRT, KIF2C, MRPL40, CAPNS1, NUMA1, HASPIN, POLG, MALSU1, DECR1, TIA1,
ATP6V1A, PRKAG1, OTULINL, CHMP4B, LPCAT2, AHCY, SYP, ACTN3, RPS3A, RPL18A, PMPCB, YES1, SLC27A4, CHTF18, STAT5B, HLTF, ZYX, RPL12, ESYT2, RPS20, PPM1B, TFRC, MRPL13, RARS1, MSH6,
FAF2, MRPL49, LETM1, NUP214, KIF3A, PMM1, CSE1L, ELAVL1, SH3BP1, RPS4X, ERLIN2, RPL30, TOMM34, TLN1, EIF3A, CPT2, DDX1, H3-4, HSPD1, SIRT7, LCP1, PLP1, PTK2B, ATP2A3, EIF4A3,
MSI2, SKP1, ATP5PD, COXFA4, UBE2M, CCT3, MRPL12, UQCRC2, GAPDH, ATAD3B, MACF1, PDK3, ATP6V1B2, PRKDC, SIRPA, RPL15, TUBB4B, DHX16, ACO2, STAT3, RPL27A, RPL23A, CAPN1, GSN, BASP1,
COASY, MRPL46, KRT2, RPL10A, PPP2CB, SMARCA5, STMN1, U2SURP, RPN1, HSD17B10, MMAB, GTPBP4, GFAP, BLVRB, PSMD3, CCN1, COX6C, RFC1, TALDO1, SNRNP200, XPO7, LMNB1, SLC25A11, SARS2, NDUFV1,
MRPL3, COX6B1, RPL8, GARS1, DDX6, FUBP1, CNTN1, PGAM5, IRS4, TIAL1, ACP1, CCAR1, RBSN, COPG2, NQO1, ILKAP, SLC7A5, ATP2B1, HDLBP, POLR1C, DDX5, FASN, GFPT2, SSR4, POLDIP2,
AP1B1, DNAJA1, KRT9, KRT16, PRDX1, ELP1, PSMC6, PSMD4, MSH3, ZRANB2, MRPL20, KRT6A, AP3B1, MMUT, IDH3A, PPP6R3, GNAT3, RRM1, AP2A1, ERCC3, RPL10, HSPA5, RANBP1, SCRIB, NDUFA12,
ERGIC3, SEC61A1, HARS2, ATP5ME, GRK2, GANAB, ATXN10, FKBP4, NDUFB3, H2BC17, RCC1, CPSF6, HNRNPA1, IRAK1, LRRC8C, PCCB, RPS28, HSP90B1, SUCLG1, GNA12, RPL36, E2F3, LARP1, XPO1, POTEKP,
RUVBL1, ATAD3C, SMPD4, TUFM, HLA-B, HNRNPA3, EIF3L, PPT1, AARS1, CHCHD1, IQGAP2, DDX17, DNAJC7, VDAC1, RNF2, NDUFA2, HSPA6, CSNK1A1, GNB1, NUP93, SQOR, HSP90AB4P, SERPINH1, NPLOC4, GNAZ,
SRSF9, PRKCD, NDUFA7, NRDC, ATP4A, XPO5, RBM4, NOMO1, DYNC1H1, GMPS, MYL12B, EIF2S1, NUP155, H1-10, NDUFS8, STX12, KPNB1, EIF3D, MYO18A, LARS1, YBX1, IDH2, DHX9, RPS16, TCF7L2,
KCTD12, NDUFA10, PCBP1, TUBB, VDAC2, DMD, ARHGAP32, CNP, IMPA1, MRPL21, YWHAQ, MRPL43, NEGR1, FLNC, MRPL37, HBG2, PAFAH1B3, RACK1, USP24, CARS1, CTSH, NEK9, ATP2A2, KRT19, PTPN11,
PTPN23, MYO1C, RPL7A, CAP1, WDR36, ZC3H11A, PLAA, BTK, XRN1, OPLAH, SF3B2, EIF4B, TWF1, TUBGCP2, CAND1, DDX39B, PHF5A, CNOT10, MYO1B, HSPA8, RPN2, LGALS1, SF3B3, TIMM21, MYBBP1A,
CTPS1, SFXN1, ACADVL, EIF4H, ARPC3, PICALM, PPIL1, NUP210, RPS23, PSMD13, CNBP, SNAP29, DPYSL2, ITGA4, ZMPSTE24, PPP2R2A, ADAMTSL4, SUPV3L1, SLC1A5, RPL22, CUL4B, ARPC5, MAPRE1, RPL4, RPS5,
TUBB1, NONO, FLAD1, CUL3, STT3A, MRPL4, PRPF3, LONP1, DNAJA2, MBNL1, MOGS, DHX30, KAT2A, PPP2R1B, CPSF7, PPA2, AARS2, PRORP, EEF2, AFG3L2, MRPS21, ALDH1B1, NUDT21, MTRES1, HTT,
CCT2, PTPN14, SLIT2, GCDH, INA, PSMB6, IDH1, EIF3H, GTF2B, TPR, PPIA, RPS11, PPIH, SCD, RFC4, YWHAB, GNA13, EP400, UBAP2L, PSMA2, SSRP1, NUP205, E2F7, MRPS28, XRCC6,
HIGD1A, ROCK1, RPL18, NSUN4, PNPT1, FUS, ATXN2L, HRNR, MRPL28, ATP5MG, PSMA5, AGFG1, IPO13, POLD1, RPL7, RPUSD4, PRDX5, MACROD1, SNU13, EIF4E, NUP98, IMPDH2, IQGAP3, NDUFA11, NOLC1,
CORO7, RPS9, AP2S1, NDUFB11, PSMC5, VCP, PHB1, DDX28, CAD, YARS1, RPL3, ATAD1, MRPL14, IQGAP1, DDX52, ATP1A1, MYL4, NAA15, DLST, SAR1B, BAG6, ACADS, MYL6, CHCHD3, CEPT1,
IPO8, FBXO3, ATP6V1H, SNAP25, ARF5, GTF3C4, IPO5, RPL31, ACTN1, EIF3B, AK2, LRRC47, RPSA, UQCRC1, NUP153, NAPA, SF1, SQSTM1, UPF1, MCM4, DGKE, GCN1, GNAL, RCC2, NDUFAF3,
ACOT8, TRIP13, NDUFA9, CD59, NDUFS6, AKR7A2, RPL14, POLR2B, PPP1CC, PFKL, ESYT1, NOA1, BACH2, MRPL41, H2BC13, LDHA, RBM3, TARS1, HACL2, HSP90AA4P, COPE, MATR3, OAT, WRN, BYSL,
SLC2A1, RHOT2, ANXA2, RPS24, TCP1, SPIN1, STK38, ATL3, STOML2, HDAC2, IDH3B, EIF4G3, SLC3A2, VPS35, DCTN2, PRRC2C, NPTN, MTHFD1, AIFM1, NDUFA5, SUN2, POLE, SLC25A3, YWHAZ, MRPS6,
TFAM, HK2, EIF4A1, SUCLA2, GRB2, HADHA, OPCML, ELMO2, COX6A1, TECR, TAF1, KDM1A, MRPL9, NDUFC2, MRPL1, SCAMP3, DPY30, HNRNPR, KRT5, RPP30, MRPL27, DIRAS2, OGDHL, NUCLEOLIN, ARHGEF2
